MHC class II biosynthetic process
Mus musculus, Gene Ontology annotations

The chemical reactions and pathways resulting in the formation of major histocompatibility protein class II.

Identifier: GO:0045342
Synonyms: major histocompatibility complex class II biosynthesis; major histocompatibility complex class II biosynthetic process; MHC class II anabolism; MHC class II biosynthesis; MHC class II formation; MHC class II synthesis
Parent terms: is a macromolecule biosynthetic process
Aspect: biological process
Evidence codes: IMP mutant phenotype

Genes annotated directly (1):
- Slc11a1 (solute carrier family 11 (proton-coupled divalent metal ion transporters), member 1): acts upstream of or within, IMP PMID:8301134
